U7 snRNP
Homo sapiens, Harmonizome dataset GO Cellular Component Annotations 2023

A ribonucleoprotein complex that contains the U7 snRNA and is required for the 3'-end processing of replication-dependent histone pre-mRNAs. (Gene Ontology, GO_0005683)

Link: http://amigo.geneontology.org/amigo/term/GO:0005683
Set type: cellular component
Association: gene-cellular component associations from curated gene annotations
Measurement: association by literature curation

Genes (7):
LSM10, LSM11, SNRPB, SNRPD3, SNRPE, SNRPF, SNRPG
